Organism: Drosophila melanogaster
Source: Gene Ontology annotations
Aspect: biological process
Evidence codes: IBA biological aspect of ancestor

Genes annotated directly (1):
- CrebB (Cyclic-AMP response element binding protein B): involved in, IBA

GO term: cAMP/PKA signal transduction
An intracellular signaling cassette that starts with production of cyclic AMP (cAMP) by adenylate cyclase (either transmembrane or soluble), which activates protein kinase A, and ends with activation of downstream effectors such as the transcription factor CREB that further transmit the signal within the cell.
Identifier: GO:0141156
Synonyms: cAMP/PKA signaling cassette
Parent terms: is a intracellular signaling cassette
